Human alphaherpesvirus 3 deoxyuridine triphosphatase (gene: ORF8)
Homo sapiens, Enrichr library Virus-Host PPI P-HIPSTer 2020

Set type: human proteins that interact, or are predicted to interact, with a virus or viral protein
Resource: http://phipster.org/

Genes (36):
- APP (amyloid beta precursor protein)
- ARHGEF4 (Rho guanine nucleotide exchange factor 4)
- ATM (ATM serine/threonine kinase)
- B2M (beta-2-microglobulin)
- BAG3 (BAG cochaperone 3)
- CD8A (CD8 subunit alpha)
- DUT (deoxyuridine triphosphatase)
- ELAVL1 (ELAV like RNA binding protein 1)
- EP300 (EP300 lysine acetyltransferase)
- ERVK-9 (endogenous retrovirus group K member 9)
- FN1 (fibronectin 1)
- GRB2 (growth factor receptor bound protein 2)
- HSPA5 (heat shock protein family A (Hsp70) member 5)
- ITGA4 (integrin subunit alpha 4)
- KIR3DS1 (killer cell immunoglobulin like receptor, three Ig domains and short cytoplasmic tail 1)
- LILRB1 (leukocyte immunoglobulin like receptor B1)
- LILRB2 (leukocyte immunoglobulin like receptor B2)
- NPM1 (nucleophosmin 1)
- PFAS (phosphoribosylformylglycinamidine synthase)
- RB1 (RB transcriptional corepressor 1)
- RBL1 (RB transcriptional corepressor like 1)
- RBL2 (RB transcriptional corepressor like 2)
- SFN (stratifin)
- SQSTM1 (sequestosome 1)
- SRC (SRC proto-oncogene, non-receptor tyrosine kinase)
- STAT1 (signal transducer and activator of transcription 1)
- STAT3 (signal transducer and activator of transcription 3)
- SUMO2 (small ubiquitin like modifier 2)
- TP53 (tumor protein p53)
- VCAM1 (vascular cell adhesion molecule 1)
- YWHAB (tyrosine 3-monooxygenase/tryptophan 5-monooxygenase activation protein beta)
- YWHAE (tyrosine 3-monooxygenase/tryptophan 5-monooxygenase activation protein epsilon)
- YWHAG (tyrosine 3-monooxygenase/tryptophan 5-monooxygenase activation protein gamma)
- YWHAH (tyrosine 3-monooxygenase/tryptophan 5-monooxygenase activation protein eta)
- YWHAQ (tyrosine 3-monooxygenase/tryptophan 5-monooxygenase activation protein theta)
- YWHAZ (tyrosine 3-monooxygenase/tryptophan 5-monooxygenase activation protein zeta)
